Relations of Homo sapiens HK1 in curated interaction databases, through Pathway Commons

HK1 interacts with ACBD5 (BioGRID) [PMID 34079125]; ADPGK (BioGRID) [PMID 31536960]; AGR2 (BioGRID) [PMID 30575818]; AHCY (BioGRID) [PMID 22863883]; AIFM1 (IntAct/BioGRID) [PMID 29568061, 34079125]; AKAP1 (BioGRID) [PMID 34079125]; AKT1 (BioGRID) [PMID 16027165]; ANXA2P2 (IntAct) [PMID 29568061]; APEX1 (BioGRID) [PMID 28986522]; APP (BioGRID) [PMID 21244100, 21832049]; AQP12B (BioGRID) [PMID 33961781]; ARF4 (IntAct/BioGRID) [PMID 29568061]; ARF6 (BioGRID) [PMID 34079125]; ARFGAP1 (BioGRID) [PMID 22863883]; ARL10 (BioGRID) [PMID 35844135]; ARNT (BioGRID) [PMID 25974097]; ASL (BioGRID) [PMID 22863883]; ASPDH (BioGRID) [PMID 26344197]; ASPH (BioGRID) [PMID 31536960]; ASPSCR1 (IntAct/BioGRID) [PMID 28514442, 33961781]; ATF1 (BioGRID) [PMID 35831314]; ATF2 (IntAct/BioGRID) [PMID 22304920]; ATG101 (IntAct/BioGRID) [PMID 20562859]; ATL3 (BioGRID) [PMID 31536960]; ATP2A2 (BioGRID) [PMID 31536960].
HK1 interacts with ATP5F1C (IntAct/BioGRID) [PMID 29568061]; ATP5PO (BioGRID) [PMID 29568061]; ATP6V0A1 (BioGRID) [PMID 31536960]; ATP6V0D1 (BioGRID) [PMID 31536960]; ATP6V1A (BioGRID) [PMID 31536960]; BAP1 (BioGRID) [PMID 35446349]; BCKDHB (BioGRID) [PMID 31536960]; BIRC3 (BioGRID) [PMID 30948266]; BPIFB3 (BioGRID) [PMID 31536960]; C9orf78 (BioGRID) [PMID 35241646]; CAPN2 (BioGRID) [PMID 22863883]; CAV1 (IntAct/BioGRID) [PMID 28514442, 33961781]; CAVIN1 (BioGRID) [PMID 31536960]; CBFA2T3 (BioGRID) [PMID 25974097]; CCNF (BioGRID) [PMID 36114006]; CDC73 (BioGRID) [PMID 27462432]; CDK2 (BioGRID) [PMID 21319273]; CFTR (IntAct) [PMID 35156780, 36012204]; CNTRL (IntAct/BioGRID) [PMID 26638075]; COMT (BioGRID) [PMID 31536960]; CORO1B (BioGRID) [PMID 31536960]; COX14 (IntAct/BioGRID) [PMID 29568061]; CRTAP (BioGRID) [PMID 31536960]; CUL4A (BioGRID) [PMID 32235678]; CYC1 (BioGRID) [PMID 31536960].
HK1 interacts with DHCR7 (BioGRID) [PMID 31536960]; DIABLO (BioGRID) [PMID 32877691]; DNAH6 (IntAct/BioGRID) [PMID 30021884]; ECH1 (IntAct/BioGRID) [PMID 29568061]; EEF1A1 (IntAct/BioGRID) [PMID 30021884]; EGFR (BioGRID) [PMID 24797263]; EMC1 (BioGRID) [PMID 31536960]; ENO2 (IntAct/BioGRID/HPRD) [PMID 16169070]; EP300 (BioGRID) [PMID 33742100]; ESYT1 (BioGRID) [PMID 31536960]; EXD2 (BioGRID) [PMID 32877691]; EZH2 (BioGRID) [PMID 36517590]; FBF1 (IntAct/BioGRID) [PMID 26638075]; FIS1 (BioGRID) [PMID 32877691]; FKBP8 (BioGRID) [PMID 32877691]; FKBP9 (BioGRID) [PMID 22863883]; FURIN (BioGRID) [PMID 34709727]; FUS (BioGRID) [PMID 35831314]; GNAI2 (BioGRID) [PMID 31536960]; GNB4 (IntAct/BioGRID) [PMID 29568061]; GRPEL1 (IntAct/BioGRID) [PMID 29568061]; GSK3B (BioGRID) [PMID 30711629]; GTF3C4 (BioGRID) [PMID 22863883]; HAGH (IntAct/BioGRID) [PMID 29568061]; HAX1 (BioGRID) [PMID 32877691].
HK1 interacts with HEXA (BioGRID) [PMID 22863883]; HEXB (BioGRID) [PMID 22863883]; HIF1A (BioGRID) [PMID 25974097]; HK2 (IntAct/BioGRID) [PMID 28514442, 33961781]; HK3 (IntAct/BioGRID) [PMID 28514442, 33961781]; HKDC1 (IntAct/BioGRID) [PMID 28514442, 33961781]; HSD3B7 (BioGRID) [PMID 34079125]; HSPA12B (BioGRID) [PMID 33957083]; HSPA8 (BioGRID) [PMID 32687490]; HYOU1 (BioGRID) [PMID 26344197]; IFT27 (IntAct) [PMID 27173435]; JUN (IntAct) [PMID 19608687]; KCNJ2 (BioGRID) [PMID 29549164]; KRAS (IntAct/BioGRID) [PMID 30194290]; LGALS9 (BioGRID) [PMID 31995728]; LIG4 (BioGRID) [PMID 22990118]; LMAN1 (BioGRID) [PMID 31536960]; LOXL2 (BioGRID) [PMID 31409639]; LRP1 (BioGRID) [PMID 31536960]; LRPPRC (BioGRID) [PMID 31536960]; LRRC49 (IntAct/BioGRID) [PMID 29568061]; LRRK2 (IntAct) [PMID 24725412, 31046837]; LUM (BioGRID) [PMID 31536960]; MAGEA3 (BioGRID) [PMID 31267705]; MAGED2 (IntAct/BioGRID) [PMID 29568061].
HK1 interacts with MAP1B (BioGRID) [PMID 35777956]; MAP2K1 (BioGRID) [PMID 35831314]; MAPT (IntAct) [PMID 35063084]; MARCHF5 (BioGRID) [PMID 32877691]; MARCKS (BioGRID) [PMID 34079125]; MAX (IntAct) [PMID 20195357]; METAP2 (BioGRID) [PMID 33961781]; MGST3 (IntAct/BioGRID) [PMID 29568061]; MRPL58 (IntAct/BioGRID) [PMID 20186120]; MTCH1 (BioGRID) [PMID 32877691]; MTCH2 (BioGRID) [PMID 32877691]; MTX2 (BioGRID) [PMID 32877691]; MYC (IntAct/BioGRID) [PMID 21150319, 29467282]; NCL (BioGRID) [PMID 31536960]; NCOR1 (IntAct) [PMID 26120082]; NDUFA9 (BioGRID) [PMID 31536960]; NDUFS1 (BioGRID) [PMID 31536960]; NDUFV1 (BioGRID) [PMID 31536960]; NFKB1 (IntAct) [PMID 25609649]; NIPSNAP2 (IntAct/BioGRID) [PMID 20562859]; NNT (BioGRID) [PMID 31536960]; NPHP1 (IntAct/BioGRID) [PMID 26638075]; NR1H2 (IntAct) [PMID 26120082]; NR1H3 (IntAct) [PMID 26120082]; NRAS (IntAct) [PMID 30194290].
HK1 interacts with NSFL1C (BioGRID) [PMID 22863883]; NTRK1 (BioGRID) [PMID 25921289]; OCIAD1 (BioGRID) [PMID 32877691]; P3H1 (BioGRID) [PMID 31536960]; P3H2 (BioGRID) [PMID 31536960]; P4HA1 (BioGRID) [PMID 31536960]; P4HA2 (BioGRID) [PMID 31536960]; PARP6 (BioGRID) [PMID 22863883]; PCNA (BioGRID) [PMID 22863883]; PDCD10 (BioGRID) [PMID 22863883]; PER2 (BioGRID) [PMID 35122331]; PEX14 (BioGRID) [PMID 34079125]; PEX3 (BioGRID) [PMID 34079125]; PHB2 (BioGRID) [PMID 34079125]; PLAA (BioGRID) [PMID 22863883]; PLEKHA4 (BioGRID) [PMID 31091453]; PLGRKT (IntAct) [PMID 29568061]; PLOD1 (BioGRID) [PMID 31536960]; PLPBP (BioGRID) [PMID 22863883]; PMS1 (BioGRID) [PMID 31536960]; PON2 (BioGRID) [PMID 31536960]; POR (BioGRID) [PMID 31536960]; PPT1 (BioGRID) [PMID 26217791]; PRKACA (BioGRID) [PMID 35271311]; PRKN (BioGRID) [PMID 23068103, 23503661, 29676259, 35256949, 35509820].
HK1 interacts with PSKH2 (IntAct/BioGRID) [PMID 32707033]; PTPN1 (BioGRID) [PMID 32877691]; PTRH2 (BioGRID) [PMID 29568061]; PXMP2 (BioGRID) [PMID 34079125]; PYGL (BioGRID) [PMID 35831314]; RAB11A (BioGRID) [PMID 34079125]; RAB3B (BioGRID) [PMID 34079125]; RAB5C (BioGRID) [PMID 34079125]; RAC2 (BioGRID) [PMID 31871319]; RARS1 (BioGRID) [PMID 22863883]; RETREG1 (IntAct/DIP) [PMID 26040720]; RHOA (BioGRID) [PMID 31871319]; RHOT2 (BioGRID) [PMID 32877691]; RMDN3 (BioGRID) [PMID 32877691]; RNF146 (BioGRID) [PMID 36681688]; RP2 (BioGRID) [PMID 31536960]; RSF1 (IntAct/BioGRID) [PMID 30021884]; RTN4 (BioGRID) [PMID 31536960]; RYBP (IntAct) [PMID 34316702]; SCARB2 (BioGRID) [PMID 31536960]; SCMH1 (IntAct/HPRD) [PMID 16169070]; SDHA (BioGRID) [PMID 31536960]; SDHB (BioGRID) [PMID 31536960]; SEC16A (IntAct/BioGRID) [PMID 29568061]; SEC61B (BioGRID) [PMID 34079125].
HK1 interacts with SGTA (BioGRID) [PMID 22863883]; SH3PXD2B (BioGRID) [PMID 35831314]; SHMT2 (BioGRID) [PMID 31536960]; SIRT7 (BioGRID) [PMID 22586326]; SKIC8 (BioGRID) [PMID 22863883]; SLC15A3 (IntAct/BioGRID) [PMID 30833792]; SLC25A12 (BioGRID) [PMID 31536960]; SLC25A13 (BioGRID) [PMID 31536960]; SLC25A46 (BioGRID) [PMID 32877691]; SNCA (IntAct/BioGRID) [PMID 28514442, 33961781]; SOX2 (BioGRID) [PMID 34732716]; SRC (IntAct) [PMID 28054552]; SSR1 (BioGRID) [PMID 31536960]; STAU1 (BioGRID) [PMID 23125841]; STK11 (IntAct/BioGRID) [PMID 34591612]; STX7 (BioGRID) [PMID 31536960]; SYNJ2BP (BioGRID) [PMID 31536960]; TES (BioGRID) [PMID 28378594]; TEX101 (IntAct/BioGRID) [PMID 30097533]; TGFBR2 (BioGRID) [PMID 28443643]; TIPARP (BioGRID) [PMID 35439318]; TMED7 (BioGRID) [PMID 31536960]; TOMM20 (IntAct/BioGRID) [PMID 29568061]; TOMM22 (IntAct/BioGRID) [PMID 29568061]; TPM4 (IntAct/BioGRID) [PMID 29568061].
HK1 interacts with TPP1 (BioGRID) [PMID 31536960]; TRIM28 (BioGRID) [PMID 29955894]; TRIM33 (BioGRID) [PMID 36261009]; TRIM67 (BioGRID) [PMID 36215168]; TTN (IntAct/BioGRID) [PMID 29568061]; TTYH3 (BioGRID) [PMID 31536960]; TUBA1A (IntAct) [PMID 27291054]; TUBB2A (BioGRID) [PMID 22863883]; TUBB3 (IntAct) [PMID 27291054]; TUFM (BioGRID) [PMID 22863883]; TWF2 (BioGRID) [PMID 22863883]; TXNRD1 (BioGRID) [PMID 31536960]; U2AF2 (BioGRID) [PMID 26641092]; UBA5 (BioGRID) [PMID 22863883]; UBXN1 (BioGRID) [PMID 22863883]; UNC93B1 (IntAct/BioGRID) [PMID 30833792]; UQCRC1 (BioGRID) [PMID 31536960]; UQCRC2 (BioGRID) [PMID 31536960]; USP14 (BioGRID) [PMID 30425250]; VCP (BioGRID) [PMID 31536960]; VDAC1 (IntAct/BioGRID/HPRD) [PMID 10978502, 22304920, 35271311]; VDAC2 (HPRD) [PMID 8420959]; VDAC3 (BioGRID) [PMID 35271311]; VIRMA (BioGRID) [PMID 29507755]; WDR1 (BioGRID) [PMID 31536960].
HK1 interacts with ZDHHC5 (IntAct) [PMID 31402609]; ZFP14 (IntAct/BioGRID) [PMID 29568061]; ZMPSTE24 (BioGRID) [PMID 31536960].
HK1 is in a complex with ATF2 (CORUM) [PMID 22304920]; VDAC1 (CORUM) [PMID 22304920].